# cel-miR-792

Organism: Caenorhabditis elegans
Source: TargetScan Worm 6.2
Method: predicted from conserved seed matches in 3' UTRs; 8mer sites are usually the strongest, then 7mer-m8 and 7mer-A1

Predicted targets with a conserved site (210):
lev-11, twk-7, gldi-2, let-805, erd-2.1, cdh-3, pmp-1, acr-2, unc-43, cyc-1, cwn-2, F26F4.9, twk-2, W03B1.1, set-1, gfi-2, H12D21.9, H11E01.3, sams-3, icd-1, fipr-10, Y38F2AR.13, xpo-2, C17C3.11, F02E9.7,
dgn-1, obr-3, ZK180.5, nas-14, aagr-3, egl-19, F55A4.7, dpf-6, igeg-2, nkb-3, myo-6, efk-1, helicase, acs-13, max-2, F37C4.4, tsp-14, C46A5.1, ztf-17, adt-2, syd-1, F28H1.1, pqn-13, ifa-1, gcy-28,
Y37E11AM.3, sup-26, blmp-1, R01E6.2, ttr-53, syp-1, ser-3, kbrl-1, gon-1, kqt-3, nhl-2, F56D5.9, che-14, nlp-18, git-1, tlf-1, anat-1, vha-13, C45G9.8, tbc-12, glc-4, F17H10.2, inx-1, gly-3, tin-9.1,
mec-1, K09H11.6, gei-3, F55H2.5, ZC374.2, pssy-1, T03F6.3, msa-1, frh-1, mdt-26, dbd-8, ceh-13, cct-1, ZC116.1, egl-30, rps-3A, vhp-1, sax-7, ttn-1, esterase, C03A3.2, C29H12.2, ceh-34, snfc-5, mut-7,
inf-1, slc-17.2, cdl-1, ZC449.7, F26F12.3, tir-1, htz-1, lir-1, larp-5, ran-1, nbet-1, exp-2, C34B4.3, hal-2, mnk-1, F08G12.5, T13H5.1, rabi-1, F58H1.3, mup-4, nhr-3, psme-4, acl-12, mig-15, hbl-1,
mig-38, M60.7, slc-17.4, acbp-5, H18N23.2, cfi-1, magi-1, bus-5, T19D12.6, sup-37, let-92, F56D2.3, mrps-31, ubc-9, ZK470.1, M60.6, act-3, K11H12.7, C26B9.1, ser-7, F11D5.1, casc-3, unk-1, F42C5.9, fox-1,
jamp-1, srt-14, max-1, mec-2, F27D4.7, vha-4, mfsc-1, F46H5.4, pitr-1, dml-1, unc-98, abcf-2, R12B2.8, W02A2.9, D1054.9, dpy-11, twk-18, natc-1, dnj-12, rsbp-1, somi-1, T25E4.1, flp-4, cra-1, F53A10.2,
ugt-50, tpa-1, pqn-63, C36B7.6, htrl-1, mtcl-1, ceh-27, mtm-1, M03A8.3, K06H7.2, drn-1, repo-1, F47B10.6, K09F6.10, par-5, pam-1, ZK512.11, snet-1, C01C4.3, hrpa-2, mom-2, wrt-2, arx-1, unc-61, skr-17,
lin-37, ndub-11, cls-3, sem-2, C06C3.10, B0034.5, gld-3, rpl-35, hmr-1, C04A11.1
